Organism: Homo sapiens
Source: Rat Genome Database disease ontology annotations
Evidence codes: IAGP association of genotype and phenotype

Genes annotated directly (1):
- NBAS (NBAS subunit of NRZ tethering complex): IAGP from ClinVar; IAGP from OMIM; IAGP from ClinVar PMID:16199547; 4 more

Disease: Short Stature, Optic Nerve Atrophy, and Pelger-Huet Anomaly
Identifier: DOID:9002596
Synonyms: SHORT STATURE-OPTIC ATROPHY-PELGER-HUËT ANOMALY SYNDROME; SOPH
Parent terms: is a optic nerve disease; is a Growth Disorders; is a Pelger-Huet anomaly
